Set: HAPLN3
Species: Homo sapiens
Database: Enrichr library BioPlex 2017
Set type: proteins that physically interact with the named protein or belong to its complex
Resource: http://bioplex.hms.harvard.edu/

Genes (11):
- FUT3 (fucosyltransferase 3 (Lewis blood group))
- LSM5 (LSM5 homolog, U6 small nuclear RNA and mRNA degradation associated)
- ODAPH (odontogenesis associated phosphoprotein)
- SAXO5 (stabilizer of axonemal microtubules 5)
- MGAT4C (MGAT4 family member C)
- TAFAZZIN (tafazzin, phospholipid-lysophospholipid transacylase)
- B3GNT1
- CHAC2 (ChaC glutathione specific gamma-glutamylcyclotransferase 2)
- HSPA5 (heat shock protein family A (Hsp70) member 5)
- A2M (alpha-2-macroglobulin)
- ARMC8 (armadillo repeat containing 8)
